Compound: Coumarin-3-(4-aminosulfonyl)carbanilide
Species: Homo sapiens
Database: Probes & Drugs

Targets (7):
- CA4 (carbonic anhydrase 4): biochemical pActivity 6.69
- CA7 (carbonic anhydrase 7): biochemical pActivity 7.33
- CA2 (carbonic anhydrase 2): biochemical pActivity 7.54
- CA5B (carbonic anhydrase 5B): biochemical pActivity 7.42
- CA1 (carbonic anhydrase 1): biochemical pActivity 6.6
- CA5A (carbonic anhydrase 5A): biochemical pActivity 7.1
- CA12 (carbonic anhydrase 12): biochemical pActivity 7.37
